microRNA set: Positive epigenetic regulation of rRNA expression
Species: Homo sapiens
Database: miEAA, miRPathDB Reactome mature

microRNAs (43):
hsa-let-7b-5p, hsa-miR-100-5p, hsa-miR-1238-5p, hsa-miR-1276, hsa-miR-1287-5p, hsa-miR-1293, hsa-miR-1306-3p, hsa-miR-133a-5p, hsa-miR-138-5p, hsa-miR-146a-3p, hsa-miR-186-5p, hsa-miR-194-5p, hsa-miR-296-3p, hsa-miR-331-3p, hsa-miR-34a-5p, hsa-miR-363-5p, hsa-miR-3940-5p, hsa-miR-423-3p, hsa-miR-4481, hsa-miR-4483, hsa-miR-4507, hsa-miR-4745-5p, hsa-miR-4758-5p, hsa-miR-4766-5p, hsa-miR-5004-3p,
hsa-miR-5693, hsa-miR-6069, hsa-miR-615-3p, hsa-miR-629-5p, hsa-miR-652-3p, hsa-miR-6745, hsa-miR-6748-5p, hsa-miR-6756-5p, hsa-miR-6766-5p, hsa-miR-6802-5p, hsa-miR-6822-3p, hsa-miR-6839-3p, hsa-miR-744-5p, hsa-miR-760, hsa-miR-8057, hsa-miR-92a-3p, hsa-miR-92b-5p, hsa-miR-98-5p
